# PMC6985164-41598 2020 58290 MOESM3 ESM.xlsx-Methylation Up In SNF Subtype1-Hugo Symbol

Organism: Homo sapiens
Source: Enrichr library Rummagene signatures
Set type: gene sets mined from supplementary tables of open-access papers
Resource: https://rummagene.com/

Labelled up (45):
CR2, SNCA, IQUB, IL1RAP, FGF5, PLPPR5, NTN3, ARPC1B, PAK2, SEMA3E, RUNDC3B, CPNE4, CCDC169, EMP1, PRKD1, GABRB2, KANK4, NPY1R, DST, CAV1, ISM1, VIM, TFR2, GPR85, SLC43A3,
RUBCNL, WDR17, SLC35F3, SPOCK3, ESPNL, GPC6, B4GALNT1, NTNG1, SYCE1L, H2AC25, LRP12, CDH2, PTX3, RPP30, RBM11, CCDC85A, GJA1, VEGFC, CNTFR, RASL10A

Study: PMC6985164
